GO term: mRNA cis splicing, via spliceosome
Species: Schizosaccharomyces pombe
Database: Gene Ontology annotations
Description: The joining together, after removal of an intervening sequence composed of one or more introns, of two segments of the same RNA molecule via spliceosomal catalysis to produce an mRNA composed only of exon sequences that all came from the same primary transcript.
Identifier: GO:0045292
Synonyms: nuclear mRNA cis splicing, via spliceosome
Parent terms: is a mRNA splicing, via spliceosome
Child terms with annotated genes: cis assembly of pre-catalytic spliceosome (1); mRNA 5'-splice site recognition (16)
Aspect: biological process
Evidence codes: EXP inferred from experiment; IBA biological aspect of ancestor; IC inferred by curator; IDA direct assay; IEA electronic annotation; IGI genetic interaction; IMP mutant phenotype; ISO sequence orthology; ISS sequence or structural similarity; NAS non-traceable author statement; TAS traceable author statement

Genes annotated directly (96):
- cwf3 (protein Cwf3): involved in, EXP PMID:21386897
- saf4 (splicing-associated factor Saf4): involved in, EXP PMID:21386897; IBA
- cbc2 (nuclear cap-binding complex large subunit): involved in, IEA
- smd3 (Sm snRNP core protein Smd3): involved in, EXP PMID:21386897
- lea1 (U2 snRNP-associated protein Lea1): involved in, EXP PMID:21386897
- prp43 (ATP-dependent RNA helicase Prp43): involved in, EXP PMID:21386897
- prp45 (mRNA splicing protein Prp45): involved in, EXP PMID:21386897
- syf2 (SYF2 family splicing factor syf2): involved in, EXP PMID:21386897; IBA
- mug161 (CwfJ family splicing factor mug161): involved in, EXP PMID:24014766
- sde2 (splicing regulator Sde2): involved in, IDA PMID:28947618; IMP PMID:36095128; IBA
- cwf2 (active spliceosome conformation promoter Cwf2): involved in, EXP PMID:21386897; ISS
- saf5 (protein saf5): involved in, IGI with prp43 PMID:22681890; IMP PMID:22681890; IMP PMID:24298023; IMP PMID:36095128; 1 more
- smd1 (Sm snRNP core protein Smd1): involved in, EXP PMID:21386897
- smf1 (Sm snRNP core protein Smf1): involved in, EXP PMID:21386897
- sap14 (Pre-mRNA branch site p14-like protein): involved in, EXP PMID:21386897
- prp4 (serine/threonine protein kinase Prp4): involved in, IMP PMID:9745017; IEA
- prp2 (U2 small nuclear RNA auxiliary factor small subunit, U2AF-59): involved in, IMP PMID:26167880; IMP PMID:2721492
- tls1 (splicing factor Tls1): involved in, IMP PMID:25245948; IMP PMID:36095128
- brr2 (U5 snRNP complex subunit Brr2): involved in, EXP PMID:21386897
- rna4 (Prp4 family U4/U5/U6 small nuclear ribonucleoprotein complex subunit): involved in, EXP PMID:21386897; IBA
- saf1 (splicing-associated factor Saf1): involved in, EXP PMID:21386897; IMP PMID:36095128
- cwf21 (protein Cwf21): involved in, EXP PMID:21386897
- prp10 (U2 snRNP-associated protein SF3B1): involved in, EXP PMID:21386897; IMP PMID:32168916; IBA
- saf3 (splicing-associated factor Saf3): involved in, EXP PMID:21386897; IMP PMID:21386897
- saf2 (splicing-associated factor Saf2): involved in, EXP PMID:21386897; IMP PMID:21386897
- slu7 (splicing factor Slu7): involved in, IMP PMID:23754748; IBA
- cwf26 (protein Cwf26): involved in, EXP PMID:21386897
- wbp4 (WW domain-binding protein 4): involved in, IMP PMID:25375137
- rbm17 (G-patch type RNA-binding protein): involved in, IEA; ISS
- spf31 (DNAJ protein Spf31): involved in, NAS
- prp19 (E3 ubiquitin-protein ligase PRP19): involved in, EXP PMID:21386897
- SPOM_SPAC1952.06C (uncharacterized protein): involved in, IC
- prp31 (U4/U6-U5 snRNP complex subunit Prp31): involved in, IMP PMID:10871341; EXP PMID:21386897
- gpl1 (Gpl1-Gih35-Wdr83 complex RNA-binding subunit): involved in, IMP PMID:36361590
- spp42 (U5 snRNP complex subunit Spp42): involved in, EXP PMID:21386897; IBA; IEA
- cwf22 (splicing factor Cwf22): involved in, EXP PMID:21386897; IBA
- cwf7 (Prp19 complex subunit Cwf7): involved in, EXP PMID:21386897; IBA
- sap18 (SAP128 family histone deacetylase complex subunit): involved in, NAS
- ini1 (RING finger-like protein Ini1): involved in, IDA PMID:14762117; IGI with UniProtKB:Q7RTV0 PMID:14762117; EXP PMID:21386897
- uaf2 (U2 auxiliary factor small subunit Uaf2): involved in, IMP PMID:15121844
- mnh1 (protein mago nashi): involved in, IMP PMID:36095128
- snu66 (U4/U5/U6 small nuclear ribonucleoprotein complex subunit Snu66): involved in, IMP PMID:15620657; EXP PMID:21386897; IBA
- bpb1 (zinc finger-splicing factor Bpb1): involved in, IMP PMID:26167880; IBA
- SPOM_SPBC428.12C (peptidyl-prolyl cis-trans isomerase E): involved in, EXP PMID:21386897
- snu23 (U4/U6-U5 snRNP complex subunit Snu23): involved in, EXP PMID:21386897
- sap61 (U2 snRNP-associated protein sap61): involved in, EXP PMID:21386897; IBA
- uap2 (U2 snRNP-associated protein Uap2): involved in, TAS PMID:9371883
- cwf15 (protein Cwf15): involved in, EXP PMID:21386897; IBA
- dbr1 (RNA lariat debranching enzyme Dbr1): involved in, IMP PMID:9001235
- luc7 (U1 snRNP-associated protein Luc7): involved in, EXP PMID:21386897
- cwf12 (protein Cwf12): involved in, EXP PMID:21386897; IMP PMID:36095128
- cyp1 (cyclophilin family peptidyl-prolyl cis-trans isomerase Cyp1): involved in, IMP PMID:36095128
- prp12 (U2 snRNP-associated protein): involved in, IMP PMID:11350031; EXP PMID:21386897
- rbm8 (RNA-binding protein): involved in, IMP PMID:25375137
- cwf4 (protein Cwf4): involved in, EXP PMID:21386897
- prp22 (ATP-dependent RNA helicase, spliceosomal Prp22): involved in, EXP PMID:21386897
- sme1 (Sm snRNP core protein Sme1): involved in, EXP PMID:21386897
- prp1 (U4/U6-U5 snRNP complex subunit Prp1): involved in, EXP PMID:21386897; IMP PMID:2721492
- cwf5 (Prp19 complex subunit, RNA-binding Cwf5): involved in, EXP PMID:21386897
- smb1 (Sm snRNP core protein Smb1): involved in, EXP PMID:21386897; IMP PMID:24014766
- SPOM_SPAC30D11.14C (RNA-binding protein): involved in, IMP PMID:25375137
- rsd1 (RNA-binding protein Rsd1): involved in, EXP PMID:24014766
- snp27 (U4/U5/U6 small nuclear ribonucleoprotein complex subunit): involved in, IC
- smd2 (Sm snRNP core protein Smd2): involved in, EXP PMID:21386897
- dre4 (splicing-associated factor Dre4): involved in, EXP PMID:21386897; IMP PMID:21386897; IMP PMID:36095128
- cay1 (cactin): involved in, IMP PMID:25398909; IGI with sde2 PMID:28947618; IMP PMID:36095128; IBA
- hub1 (ubiquitin-like protein modifier Hub1): involved in, IGI with snu66 PMID:15569151
- smn1 (SMN complex subunit Smn1/Gem1): involved in, IMP (has input cdc3) PMID:31927482
- sap114 (U2 snRNP-associated protein Sap114): involved in, EXP PMID:21386897; IEA; IBA
- prp16 (ATP-dependent RNA helicase Prp16): involved in, EXP PMID:21386897; IMP PMID:30810475
- cwf11 (protein Cwf11): involved in, EXP PMID:21386897
- sap145 (U2 snRNP-associated protein Sap145): involved in, EXP PMID:21386897
- prp5 (Prp19 complex WD repeat protein Prp5): involved in, EXP PMID:21386897; IMP PMID:9745017
- sap49 (U2 snRNP-associated RNA-binding protein Sap49): involved in, EXP PMID:21386897
- sap10 (splicing factor 3B): involved in, EXP PMID:21386897
- pwi1 (splicing coactivator Pwi1): involved in, IMP PMID:36095128
- cdc5 (splicing factor Cdc5): involved in, IMP PMID:10409726; EXP PMID:21386897
- sap62 (U2 snRNP-associated protein Sap62): involved in, EXP PMID:21386897
- cwf20 (protein Cwf20): involved in, IC PMID:11884590
- spf38 (U5 snRNP complex subunit Spf38): involved in, EXP PMID:21386897
- cwf16 (splicing factor): involved in, EXP PMID:21386897; IBA
- gih35 (ATP-dependent RNA helicase): involved in, IMP PMID:36361590
- cwf19 (protein Cwf19): involved in, EXP PMID:21386897; IMP PMID:36095128
- smg1 (Sm snRNP core protein Smg1): involved in, EXP PMID:21386897
- cwf18 (protein Cwf18): involved in, EXP PMID:21386897
- wdr83 (WD repeat-containing protein): involved in, IMP PMID:36095128; IMP PMID:36361590
- cwf14 (regulator Swf14): involved in, EXP PMID:21386897
- cwf10 (GTPase Cwf10): involved in, EXP PMID:21386897
- cwf29 (RNA-binding protein Cwf29): involved in, EXP PMID:21386897
- cwf25 (protein Cwf25): involved in, EXP PMID:21386897
- prp17 (Prp19 complex WD repeat protein Prp17): involved in, EXP PMID:21386897; IMP PMID:36095128
- prp3 (U4/U5/U6 small nuclear ribonucleoprotein complex subunit Prp3): involved in, EXP PMID:21386897; IMP PMID:2721492; IMP PMID:9745017
- srp1 (pre-mRNA-splicing factor srp1): involved in, TAS PMID:12186627
- prp40 (U1 snRNP-associated protein Prp40): involved in, IEA
- prp38 (U4/U5/U6 small nuclear ribonucleoprotein complex subunit PRP38): involved in, EXP PMID:21386897
- aar2 (U5 snRNP-associated protein Aar2): involved in, IMP PMID:36095128; IBA

Genes annotated directly: involved in, ISS (8):
SPOM_SPAC222.18, SPOM_SPAC22E12.02, xap5, whi2, SPOM_SPBP4H10.16C, sgt1, SPOM_SPBC11C11.01, frg1

Genes annotated directly: involved in, ISO (9):
bis1, cyp7, cyp8, lsm7, msl1, ntr1, prp18, SPOM_SPAC25G10.01, tcg1

Further genes annotated to more specific terms (8):
- prp28 (U5 snRNP-associated protein Prp28)
- prp39 (U1 snRNP-associated protein Prp39)
- usp101 (U1 snRNP-associated protein Usp101)
- usp102 (U1 snRNP-associated protein Usp102)
- usp103 (U1 snRNP-associated protein Usp103)
- usp107 (U1 snRNP-associated protein Usp107)
- usp108 (U1 snRNP-associated protein Usp108)
- usp109 (U1 snRNP-associated protein Usp109)
